Compounds and their targets, Probes & Drugs
Organism: Homo sapiens

PD182981: CSNK1D (biochemical pActivity 4.69)
PD216932: CSNK1D (biochemical pActivity 5.01)
PD217646: CSNK1D (biochemical pActivity 5.14)
PD217766: CSNK1D (biochemical pActivity 5.2)
PD218458: CSNK1D (biochemical pActivity 5.46)
GPI-15427: CSNK1D (biochemical pActivity 5.5); PIM1 (biochemical pActivity 5.3)
PD218923: CSNK1D (biochemical pActivity 5.55)
PD217632: CSNK1D (biochemical pActivity 5.57)
CK1-IN-3: CSNK1D (biochemical pActivity 5.65)
WAY-296867: CSNK1D (biochemical pActivity 5.71)
PD217519: CSNK1D (biochemical pActivity 5.93)
IWP-4: CSNK1D (biochemical pActivity 5.99); CSNK1E (biochemical pActivity 5.15); PORCN (cellular pActivity 7.6)
PD217987: CSNK1D (biochemical pActivity 6.0)
PD217738: CSNK1D (biochemical pActivity 6.12)
PD218298: CSNK1D (biochemical pActivity 6.21)
PD217661: CSNK1D (biochemical pActivity 6.24)
IWP-3: CSNK1D (biochemical pActivity 6.26); PORCN (cellular pActivity 7.4)
PD242127: CSNK1D (biochemical pActivity 6.38)
IWP-2: CSNK1D (biochemical pActivity 6.5); CSNK1E (biochemical pActivity 5.39); PORCN (cellular pActivity 6.8)
Casein kinase 1δ-IN-3: CSNK1D (biochemical pActivity 6.54)
PD242248: CSNK1D (biochemical pActivity 7.08)
TA-02: CSNK1D (biochemical pActivity 7.5); CSNK1E (biochemical pActivity 7.5); MAPK14 (biochemical pActivity 7.7)
Casein kinase 1δ-IN-6: CSNK1D (biochemical pActivity 7.64)
PD192433: CSNK1D (cellular pActivity 6.47)
AH078: CSNK1D (degrader); CSNK1E (degrader)
PF-4800567: CSNK1D (inhibitor; biochemical pActivity 6.15); CSNK1A1 (biochemical pActivity 6.07); CSNK1E (inhibitor; biochemical pActivity 7.49; cellular pActivity 7.51)
IWP-2-V2: CSNK1E (biochemical pActivity 5.13); CSNK1D (biochemical pActivity 6.38)
CU-0904: CSNK1E (biochemical pActivity 5.19)
PF 5006739: CSNK1E (biochemical pActivity 7.77); CSNK1D (biochemical pActivity 8.41)
NR162: CSNK1E (cellular pActivity 4.96); TYRO3 (cellular pActivity 5.42); CASK (binding agent, inhibitor; biochemical pActivity 7.38; cellular pActivity 7.53)
SR-4133: CSNK1E (inhibitor; biochemical pActivity 7.24)
SGC-CK1γ-1: CSNK1G3 (inhibitor; biochemical pActivity 6.33); CSNK1G2 (inhibitor; biochemical pActivity 7.44); CSNK1G1 (inhibitor; biochemical pActivity 7.14)
PD241914: CSNK2A1 (biochemical pActivity 4.07)
CK2α-IN-1: CSNK2A1 (biochemical pActivity 4.56)
WAY-310334: CSNK2A1 (biochemical pActivity 4.7); CSNK2A2 (biochemical pActivity 4.7); CSNK2B (biochemical pActivity 4.7)
WAY-645536: CSNK2A1 (biochemical pActivity 4.82); CSNK2A2 (biochemical pActivity 4.82); CSNK2B (biochemical pActivity 4.82)
PD242822: CSNK2A1 (biochemical pActivity 4.95); CSNK2A2 (biochemical pActivity 4.95); CSNK2B (biochemical pActivity 4.95)
PD242185: CSNK2A1 (biochemical pActivity 4.96)
PD242503: CSNK2A1 (biochemical pActivity 5.05)
CK2-IN-4: CSNK2A1 (biochemical pActivity 5.07); CSNK2A2 (biochemical pActivity 5.07); CSNK2B (biochemical pActivity 5.07)
